Compound: BAY-8400
Species: Homo sapiens
Database: DGIdb

Targets (4):
- PRKDC (protein kinase, DNA-activated, catalytic subunit): inhibitor; GuideToPharmacology
- ATR (ATR checkpoint kinase): inhibitor; GuideToPharmacology
- ATM (ATM serine/threonine kinase): inhibitor; GuideToPharmacology
- PIK3CB (phosphatidylinositol-4,5-bisphosphate 3-kinase catalytic subunit beta): inhibitor; GuideToPharmacology
